Organism: Rattus norvegicus
Source: miEAA, GO Annotations indirect mature

microRNAs (2):
rno-miR-7b, rno-miR-7a-5p

microRNA set: NAD+-histone H2BE35 glutamate ADP-ribosyltransferase activity (GO:0140822)
